Organism: Homo sapiens
Source: Harmonizome dataset DepMap CRISPR Gene Dependency
Set type: cell line
Association: gene-cell line associations by sensitivity of cell line to gene knockdown
Measurement: relative cell proliferation

Genes (199):
ACBD5, ZER1, PEX26, KDM4A, ABCD1, ADGRE3, COL8A1, PEX3, UBE3A, PEX5, PALD1, MUSTN1, PEX16, AMOT, PEX14, SUCO, PEX12, VAMP5, PEX2, LRRC4C, C3orf18, HSF5, IDH3G, CA1, BPIFA2,
SEC23A, CCM2L, CCDC25, ACOX1, VAMP2, PEX13, OR9G4, INKA2, TAPT1, GTPBP1, OR6N2, IQCF6, LMNB1, PEX19, OPRK1, PEX6, SLC4A8, STXBP6, IQCF5, MORF4L2, TAF11, OR10J5, BPIFA1, GABRG3, OR4D1,
MPO, GLYCTK, PEX1, HDAC1, BRD9, KRT18, CYP7A1, MDK, CLN6, GBE1, CAPZA1, MMP10, TCHP, TP63, CEP350, FOXB2, TRMT44, BTBD10, CEP250, DQX1, ALKAL1, FADS2, SECISBP2, ZNF594, CACNA2D2,
ZNF20, ESCO2, FTMT, COLGALT2, C1orf162, SSTR1, CARD18, CYP4B1, ANKS6, CNFN, NEFH, OR5J2, OR4D6, LCE3B, DPP3, OR4C12, OR14J1, TNNC1, NFYA, STK32B, CYTH4, SUN5, MTRF1, PEX11B, KLF17,
GNGT2, CTRL, OOEP, MSC, SLC22A15, CELF3, ZNF341, SLC18A3, PLA2G3, FNDC8, ARHGEF40, CEP43, GSTM1, PXDNL, OR8H1, DNAJC19, DUSP29, PPP3R2, MS4A5, IQCF3, IQCF2, E2F4, LSMEM2, CEP57, SLA2,
ZBTB20, ROBO2, GPR62, GRM2, GAST, TIMM8A, DEFB131A, SCAF4, IL5, CCDC181, PEX10, SLC22A9, RBM18, LCE4A, CDK8, H4C6, CXCL9, FAM120AOS, AJUBA, SETD1B, CADM3, SPOCK2, RBM41, ALX3, DOK1,
MTMR4, NFKB2, FIS1, OR51A4, BRCA2, NAGS, CCNC, BARHL2, APLN, EPX, FKBPL, ZNF233, PCDH9, ZNF488, GATAD2B, DDX39A, ZNF239, NOVA1, GIMAP6, KRT19, SLC44A4, PPM1E, DPP10, PRRT1, SNTA1,
CNN2, STAG2, HORMAD2, SPATA32, FRG2C, NKAPD1, POTEM, ZNF479, PPARGC1B, CEP104, ATG16L2, TMEM234, BICRA, LRRTM1, FLYWCH2, TAGLN3, TPRX1, CADM4, PCBP4, MAD1L1, PGM5, KLHL26, PIEZO1, PITX1

Gene list: SKGIIIA
Cervical Squamous Cell Carcinoma cell line (Cancer Dependency Map)
Link: https://depmap.org/portal/cell_line/ACH-002020
